# PMC2988769-1471-2180-10-275-S13.XLS-Commonly Down- GO Classified-Unnamed 2

Organism: Homo sapiens
Source: Enrichr library Rummagene signatures
Set type: gene sets mined from supplementary tables of open-access papers
Resource: https://rummagene.com/

Labelled down (11):
FEM1B, FBXL3, BLOC1S4, ZNF436, SOCS5, ZNF319, CEBPA, ZBTB6, BLOC1S5, PSMD12, WDR5B

Study: PMC2988769
